Organism: Candida dubliniensis CD36
Source: Gene Ontology annotations
Aspect: cellular component
Evidence codes: IEA electronic annotation

Genes annotated directly (1):
- TOR1 (phosphatidylinositol kinase-related protein kinase): part of, IEA

GO term: Tor2-Mei2-Ste11 complex
A protein complex that contains the transcription factor Ste11 and the RNA binding protein Mei2; involved in regulation of conjugation in fission yeast.
Identifier: GO:0034064
Parent terms: is a nuclear protein-containing complex
